semicircular canal development
Danio rerio, Gene Ontology annotations

The progression of the semicircular canal from its initial formation to the mature structure.

Identifier: GO:0060872
Parent terms: is a tube development; is a animal gross anatomical part developmental process; part of inner ear development
Child terms with annotated genes: semicircular canal morphogenesis (13); lateral semicircular canal development (1)
Aspect: biological process
Evidence codes: IGI genetic interaction; IMP mutant phenotype

Genes annotated directly (6):
- jag1b (jagged canonical Notch ligand 1b): acts upstream of or within, IMP PMID:25617438
- kif15 (kinesin family member 15): acts upstream of or within, IMP PMID:35370541
- s1pr2 (sphingosine-1-phosphate receptor 2): acts upstream of or within, IMP PMID:24176858
- pi4kb (phosphatidylinositol 4-kinase, catalytic, beta): acts upstream of or within, IGI with ZFIN:ZDB-MRPHLNO-050930-1, ZFIN:ZDB-MRPHLNO-090818-6 PMID:19320994; IGI with ZFIN:ZDB-MRPHLNO-090818-5, ZFIN:ZDB-MRPHLNO-090818-6 PMID:19320994; IMP PMID:19320994
- wls (Wnt ligand secretion mediator): acts upstream of or within, IMP PMID:20652957
- nbl1 (NBL1, DAN family BMP antagonist): acts upstream of or within, IMP PMID:19320994

Further genes annotated to more specific terms (12):
cdh2 cldn7b hnf1ba igf1ra igf1rb lmo4la lmx1bb otogl otx1 psmc3 smo tbx1
